PD227399
Homo sapiens, Probes & Drugs

Targets (7):
- FTL (ferritin light chain): biochemical pActivity 4.3
- HPGD (15-hydroxyprostaglandin dehydrogenase): biochemical pActivity 4.8
- NPC1 (NPC intracellular cholesterol transporter 1): biochemical pActivity 5.25
- RAB9A (RAB9A, member RAS oncogene family): biochemical pActivity 6.05
- RORC (RAR related orphan receptor C): biochemical pActivity 4.88
- SMN1 (survival of motor neuron 1, telomeric): biochemical pActivity 5.55
- TP53 (tumor protein p53): biochemical pActivity 4.85
